# S-methyl-5-thioadenosine phosphorylase activity

Organism: Candida tropicalis MYA-3404
Source: Gene Ontology annotations
Aspect: molecular function
Evidence codes: IEA electronic annotation

Catalysis of the reaction: 5'-methylthioadenosine + phosphate = adenine + 5-methylthio-D-ribose 1-phosphate.

Genes annotated directly (1):
- MEU1 (S-methyl-5-thioadenosine phosphorylase): enables, IEA

Identifier: GO:0017061
Synonyms: 5'-methylthioadenosine phosphorylase activity
Parent terms: is a purine-nucleoside phosphorylase activity
